Disease: ventricular septal defect
Species: Drosophila melanogaster
Database: Alliance of Genome Resources disease annotations
Description: A heart septal defect characterized by an opening in the interventricular septum, causing a shunt between ventricles.
Identifier: DOID:1657
Synonyms: congenital ventricular septal defect; interventricular septal defect; intraventricular septal defect; intraventricular septal defects; ventricular heart septal defects; ventricular septal abnormality
Parent terms: is a heart septal defect
Child terms with annotated genes: atrioventricular septal defect (10); Floating-Harbor syndrome (1); double outlet right ventricle (6); tetralogy of Fallot (20)
Evidence codes: IEA electronic annotation

Associated genes (9):
- H15 (H15): implicated via orthology, IEA based on TBX20 (Hsa)
- NFAT (NFAT nuclear factor): implicated via orthology, IEA based on NFATC1 (Hsa)
- pnr (pannier): implicated via orthology, IEA based on GATA4 (Hsa), GATA5 (Hsa), GATA6 (Hsa)
- salm (spalt major): implicated via orthology, IEA based on SALL4 (Hsa)
- tup (tailup): implicated via orthology, IEA based on ISL1 (Hsa)
- mid (midline): implicated via orthology, IEA based on TBX20 (Hsa)
- org-1 (optomotor-blind-related-gene-1): implicated via orthology, IEA based on TBX1 (Hsa)
- HLH54F (HLH54F): implicated via orthology, IEA based on TCF21 (Hsa)
- salr (spalt-related): implicated via orthology, IEA based on SALL4 (Hsa)

Further genes annotated to more specific terms (30):
- Mks1 (Meckel syndrome, type 1)
- dom (domino)
- kl-3 (male fertility factor kl3)
- Ser (Serrate)
- Nepl19 (Neprilysin-like 19)
- ph-p (polyhomeotic proximal)
- csw (corkscrew)
- mbc (myoblast city)
- Ndf (Nucleosome-destabilizing factor)
- Pvr (PDGF- and VEGF-receptor related)
- Nepl14 (Neprilysin-like 14)
- ush (u-shaped)
- Eip75B (Ecdysone-induced protein 75B)
- Dhc93AB (Dynein heavy chain at 93AB)
- Eip78C (Ecdysone-induced protein 78C)
- Nepl7 (Neprilysin-like 7)
- dpp (decapentaplegic)
- Dhc1 (Dynein heavy chain 1)
- Hey (Hairy/E(spl)-related with YRPW motif)
- bves (bves)
- Nepl12 (Neprilysin-like 12)
- Creld (Cysteine rich with EGF like domains)
- Oseg2 (Outer segment 2)
- Hira (hira)
- Ccn (Ccn)
- ph-d (polyhomeotic distal)
- pug (pugilist)
- CG7560 (uncharacterized protein)
- Nep3 (Neprilysin 3)
- tin (tinman)
